GO term: myoblast migration
Species: Xenopus tropicalis
Database: Gene Ontology annotations
Description: The orderly movement of a myoblast from one site to another, often during the development of a multicellular organism. A myoblast is a cell type that, by fusion with other myoblasts, gives rise to the myotubes that eventually develop into skeletal muscle fibers.
Identifier: GO:0051451
Parent terms: is a muscle cell migration
Child terms with annotated genes: myoblast migration involved in skeletal muscle regeneration (1)
Aspect: biological process
Evidence codes: IBA biological aspect of ancestor

Genes annotated directly (1):
- megf10 (multiple EGF like domains 10): involved in, IBA

Further genes annotated to more specific terms (1):
akirin1
